PMC8755441-mmc3.xlsx-IRF3-Up-IRF3-encode-consensu
Homo sapiens, Enrichr library Rummagene signatures

Study: PMC8755441
Set type: gene sets mined from supplementary tables of open-access papers
Resource: https://rummagene.com/

Labelled up (594):
AAMP AARS1 ABCA7 ABCB8 ABHD17B ABHD2 ACAP2 ACAP3 ACAT2 ACOT8 ACTL6A ACTR1A ACYP1 ADD1 AEN AGFG2 AGPAT1 AGPAT5 AIMP2 AKAP8L AKTIP ALDH6A1 ALKBH7 AMN1 ANKHD1
ANKHD1-EIF4EBP3 ANKRD11 ANKRD16 ANKRD27 ANKRD39 ANKRD54 ANKZF1 ANP32E AP2A1 AP5Z1 ARAF ARHGAP19 ARID3A ARID4A ARID4B ARL16 ARL4A ARL6IP6 ARVCF ASF1B ATF7 ATG9A ATP5F1B ATP5IF1 ATP5MC1
ATP5PD AURKA AZIN1 B4GALT5 BABAM1 BAZ1B BCAS3 BCL2L1 BIVM BLM BLOC1S3 BMAL1 BMF BORA BPGM BTD BUB1 BUB3 CALR CAMTA1 CBLB CBX5 CCDC106 CCDC137 CCDC61
CCNG1 CCNL2 CCT7 CDC23 CDC6 CDCA2 CDCA3 CDK19 CDK2AP2 CDK5RAP3 CDKN3 CDR2 CENPA CENPM CEP131 CEP164 CEP68 CEP89 CHAF1A CHCHD2 CHCHD2P9 CHCHD6 CHD6 CHD8 CKAP2L
CKS1B CNOT1 CNOT3 CNPY3 COPE COPZ1 COQ7 COQ8A COX6B1 CREB3L2 CREB3L3 CREB3L4 CREBRF CSTF1 CTPS1 CYB5B CYB5R5 CYLD CYTH2 DAZAP2 DCAF11 DCAF15 DCAF7 DCAKD DCTN4
DCTPP1 DCUN1D4 DDA1 DDOST DDX39A DDX49 DDX50 DDX54 DGCR8 DLGAP5 DNAAF3 DNAJB11 DNAJB5 DNAJC27 DNM2 DOLPP1 DRC10 DRC3 DROSHA DUSP10 E2F3 E2F4 EEF1D EFNB2 EIF2AK3
EIF3F EIF4A1 EIF5 ELMO2 ELP4 EMC9 ENSA EPM2AIP1 ERCC2 ETV5 EVI5L EWSR1 EXOC3L1 EXOC4 FAM161A FANCF FBH1 FBXO24 FBXO5 FDFT1 FDXR FER FKBP14 FLAD1 FNBP4
FOXK2 FRYL FYN FZD1 G3BP1 GATAD2A GATAD2B GBF1 GET3 GGCT GGPS1 GIPC1 GLCCI1 GLO1 GLRX5 GNA12 GOLGB1 GOLPH3L GOLT1B GOT1 GPR108 GPR137C GRK6 GSK3B GTF2E1
GTF3C5 GTPBP1 GYS1 H2AC4 H2AC8 H2AJ H2AZ2 H2BC5 H3-3A H3-5 H3C13 H3C14 H3C15 HACL1 HBP1 HDAC4 HDGFL2 HEXIM2 HGS HIBADH HINT2 HLTF HMGB2 HMGCS1 HNRNPA1
HNRNPA1L2 HNRNPA1L3 HNRNPC HNRNPCL1 HNRNPCL2 HNRNPCL4 HNRNPR HNRNPUL1 HOMEZ HRAS HSP90B1 HSP90B2P HSPA5 HSPB6 HYCC1 IARS1 IBTK ID2 IER5L IFT140 IMMP1L INCENP ING1 INTS3 INTS4
IP6K1 ISOC2 IVD JARID2 JPT1 JUP KANSL2 KAT6B KAT7 KATNB1 KCNAB2 KCTD2 KCTD9 KDM4B KHSRP KIAA0319L KIF1B KIF24 KLF5 KLF6 KLHDC10 KMT5A KMT5C KNTC1 KPNB1
LAPTM4A LCA5 LENG1 LIN37 LIN52 LMAN2 LMBR1L LRCH4 LRRC45 LRRC56 MACO1 MAF1 MANF MAP3K11 MAP3K3 MATCAP1 MCM3 MCM5 MDC1 MEAK7 MED19 MED24 MED29 MEGF9 MLH1
MMAB MON1B MPND MPV17L2 MROH8 MRPL18 MRPL28 MRPL37 MSANTD4 MSMO1 MTFP1 MTFR2 MTHFD2 MTMR12 MTMR4 MTOR MVK MXD1 MXD4 MYH10 MYH9 MZT1 NAIF1 NARF NBR1
NCDN NCOA2 NEMP1 NF2 NFATC2IP NFE2L1 NFIA NFKBIB NFYA NGDN NIPAL3 NLK NMT1 NPHP4 NR3C2 NT5C2 NUBP2 NUDC NUDT16 NUDT2 NUMB NXT1 OARD1 OGFOD2 OPA3
ORC2 ORC6 ORMDL2 OSBP OSBPL2 OTUB2 OXLD1 P4HB PABPN1 PAF1 PANK2 PARP3 PCF11 PCLAF PCNX3 PDE6D PDP2 PDXP PER2 PET100 PGD PGP PHF20 PHPT1 PHTF2
PI4K2A PIP4P1 PLCL1 PLEKHA8 PLEKHA8P1 PMS2 PNKD PNN PNPO PODNL1 POGLUT2 PPM1B PPM1K PPP1R3F PPP3CB PRADC1 PRDM10 PRKACA PRMT1 PROSER3 PRPF40A PRR11 PSMB3 PSME3IP1 PTBP1
PUSL1 PWWP2A QPCTL R3HDM1 RAB11B RAB3A RAB40A RAB40AL RAB40B RAB4B RAB5B RAB8A RABL3 RAD51B RAD54L RAP2A RBM15 RBM27 RBM4 RBM42 RBX1 RCL1 RECQL RELA RFWD3
RFX1 RGS9BP RHBDD3 RITA1 RNF121 RNF13 RNF181 RNF34 RNF6 ROGDI RPL18A RPLP0 RPLP0P6 RPN2 RPS6KA5 RRBP1 RRM2 RRP9 RSPRY1 RSRC2 RTN4 RUMY1 RUMY2 RUMY3 RUMY4
RUVBL1 RUVBL2 RWDD1 SACK1D SAP30L SARNP SAXO6 SCAI SDF2L1 SEL1L SERTAD1 SFPQ SFXN5 SH3GL1 SHARPIN SHC1 SIN3A SIRT2 SKA2 SLC25A19 SLC25A25 SLC25A28 SLC25A42 SLC26A2 SLC2A8
SLC39A1 SMIM7 SNRPA SNRPD2 SNX15 SOCS5 SORT1 SP1 SP2 SPAG7 SPC24 SPC25 SPRYD3 SPSB3 SPTLC2 SRSF6 STARD7 STIL STIP1 STK40 STPG1 STT3A STX5 STXBP5 SUFU
SWSAP1 SYVN1 TARS2 TBC1D10B TBCCD1 TCERG1 TCF3 TCP1 TDRKH TENT5B TEPSIN TESK2 TICRR TIGD5 TLE6 TMEM160 TMEM161A TMEM256 TMEM38A TMEM45A TMEM53 TMEM60 TMEM94 TMX2 TNRC6B
TOM1 TOM1L2 TOMM40 TOMM40L TOP2A TPCN1 TPRA1 TPRN TPX2 TRAF2 TRAF7 TRAFD1 TRAPPC6A TRIP10 TTBK2 TTLL5 TUBB4B TXNDC16 TYK2 UBALD2 UBE2C UBE2I UBP1 UBR1 UGP2
ULK4 UNG USF3 USP1 USP16 USP42 USP5 UVRAG VCP VPS35 WASF2 WBP1 WBP11 WDR62 WDR81 WDR89 WHAMM XAB2 XPO1 XRCC3 YBX1 YIF1A YIPF4 YJU2 YPEL2
ZBTB20 ZBTB3 ZBTB5 ZDHHC5 ZFYVE21 ZMYM2 ZMYM5 ZNF143 ZNF436 ZNF574 ZNF687 ZNF689 ZNF691 ZNF775 ZRANB3 ZSCAN20 ZSWIM1 ZSWIM3 ZSWIM4
